C11ORF73-related autosomal recessive hypomyelinating leukodystrophy ORPHA:495844
Homo sapiens, Enrichr library Orphanet Augmented 2021

Set type: genes associated with a disease
Resource: http://www.orphadata.org/

Genes (101):
- CHCHD1 (coiled-coil-helix-coiled-coil-helix domain containing 1)
- SNRPG (small nuclear ribonucleoprotein polypeptide G)
- SARNP (SAP domain containing ribonucleoprotein)
- NEDD8 (NEDD8 ubiquitin like modifier)
- SSBP1 (single stranded DNA binding protein 1)
- POLR2G (RNA polymerase II subunit G)
- MRPS7 (mitochondrial ribosomal protein S7)
- DRG1 (developmentally regulated GTP binding protein 1)
- MCTS1 (MCTS1 re-initiation and release factor)
- NDUFAB1 (NADH:ubiquinone oxidoreductase subunit AB1)
- PSMA5 (proteasome 20S subunit alpha 5)
- IMMP1L (inner mitochondrial membrane peptidase subunit 1)
- MRPL51 (mitochondrial ribosomal protein L51)
- COPS4 (COP9 signalosome subunit 4)
- SF3B6 (splicing factor 3b subunit 6)
- PDCD5 (programmed cell death 5)
- GLRX3 (glutaredoxin 3)
- HAUS1 (HAUS augmin like complex subunit 1)
- TXNDC9 (thioredoxin domain containing 9)
- UBL5 (ubiquitin like 5)
- SNRPE (small nuclear ribonucleoprotein polypeptide E)
- TMEM60 (transmembrane protein 60)
- MRPL52 (mitochondrial ribosomal protein L52)
- ATP5MJ (ATP synthase membrane subunit j)
- PSMB1 (proteasome 20S subunit beta 1)
- SLIRP (SRA stem-loop interacting RNA binding protein)
- MRPS17 (mitochondrial ribosomal protein S17)
- TIMM8B (translocase of inner mitochondrial membrane 8 homolog B)
- HIKESHI (heat shock protein nuclear import factor hikeshi)
- TIMM10 (translocase of inner mitochondrial membrane 10)
- MRPL47 (mitochondrial ribosomal protein L47)
- AK6 (adenylate kinase 6)
- RNF7 (ring finger protein 7)
- TRAPPC4 (trafficking protein particle complex subunit 4)
- MRPL22 (mitochondrial ribosomal protein L22)
- EIF3M (eukaryotic translation initiation factor 3 subunit M)
- RBIS (ribosomal biogenesis factor)
- METTL5 (methyltransferase 5, N6-adenosine)
- SNRPB2 (small nuclear ribonucleoprotein polypeptide B2)
- HPF1 (histone PARylation factor 1)
- MRPS10 (mitochondrial ribosomal protein S10)
- SNRPF (small nuclear ribonucleoprotein polypeptide F)
- GPN3 (GPN-loop GTPase 3)
- UBE2N (ubiquitin conjugating enzyme E2 N)
- VBP1 (VHL binding protein 1)
- COX7A2 (cytochrome c oxidase subunit 7A2)
- TMEM126A (transmembrane protein 126A)
- COX7A2L (cytochrome c oxidase subunit 7A2 like)
- HINT1 (histidine triad nucleotide binding protein 1)
- MALSU1 (mitochondrial assembly of ribosomal large subunit 1)
- RPA3 (replication protein A3)
- POMP (proteasome maturation protein)
- MRPS18C (mitochondrial ribosomal protein S18C)
- GTF2A2 (general transcription factor IIA subunit 2)
- TAF9 (TATA-box binding protein associated factor 9)
- RBX1 (ring-box 1)
- PSMA6 (proteasome 20S subunit alpha 6)
- ENY2 (ENY2 transcription and export complex 2 subunit)
- TMEM258 (transmembrane protein 258)
- TPRKB (TP53RK binding protein)
- ATP5PO (ATP synthase peripheral stalk subunit OSCP)
- PSMA1 (proteasome 20S subunit alpha 1)
- EXOSC8 (exosome component 8)
- LSM1 (LSM1 homolog, mRNA degradation associated)
- TIMM9 (translocase of inner mitochondrial membrane 9)
- PSMA4 (proteasome 20S subunit alpha 4)
- NDUFA12 (NADH:ubiquinone oxidoreductase subunit A12)
- PSMB6 (proteasome 20S subunit beta 6)
- GTF3C6 (general transcription factor IIIC subunit 6)
- ATP5MG (ATP synthase membrane subunit g)
- NDUFB6 (NADH:ubiquinone oxidoreductase subunit B6)
- EEF1E1 (eukaryotic translation elongation factor 1 epsilon 1)
- MRPL13 (mitochondrial ribosomal protein L13)
- LSM3 (LSM3 homolog, U6 small nuclear RNA and mRNA degradation associated)
- RPP30 (ribonuclease P/MRP subunit p30)
- TRIAP1 (TP53 regulated inhibitor of apoptosis 1)
- TMEM126B (transmembrane protein 126B)
- RTRAF (RNA transcription, translation and transport factor)
- SS18L2 (SS18 like 2)
- EMC4 (ER membrane protein complex subunit 4)
- LSM5 (LSM5 homolog, U6 small nuclear RNA and mRNA degradation associated)
- MRPL36 (mitochondrial ribosomal protein L36)
- KGD4 (alpha-ketoglutarate dehydrogenase subunit 4)
- SNRPD2 (small nuclear ribonucleoprotein D2 polypeptide)
- MRPL21 (mitochondrial ribosomal protein L21)
- DPY30 (dpy-30 histone methyltransferase complex regulatory subunit)
- COX16 (cytochrome c oxidase assembly factor COX16)
- CWC15 (CWC15 spliceosome associated protein)
- TOMM5 (translocase of outer mitochondrial membrane 5)
- POP5 (POP5 ribonuclease P/MRP subunit)
- COPS3 (COP9 signalosome subunit 3)
- MRPL1 (mitochondrial ribosomal protein L1)
- NDUFB3 (NADH:ubiquinone oxidoreductase subunit B3)
- PSMA2 (proteasome 20S subunit alpha 2)
- TMEM14B (transmembrane protein 14B)
- PSMA3 (proteasome 20S subunit alpha 3)
- XTBD1 (XRN2 binding domain containing 1)
- DNAJC19 (DnaJ heat shock protein family (Hsp40) member C19)
- TOMM22 (translocase of outer mitochondrial membrane 22)
- PIN4 (peptidylprolyl cis/trans isomerase, NIMA-interacting 4)
- MRPS14 (mitochondrial ribosomal protein S14)
